Organism: Schizosaccharomyces pombe
Source: PomBase single-locus phenotype annotations

Genes whose perturbation gives this phenotype (1):
- pkd2 (plasma membrane TRP-like calcium ion channel Pkd2): pkd2-464-710 (partial_amino_acid_deletion, Overexpression, cell growth assay) PMID:37723847

Phenotype: increased calcium signaling
A cellular process phenotype observed in the vegetative growth phase of the life cycle in which calcium signaling is increased.
Identifier: FYPO:0008132
Synonyms: increased calcium signalling
Parent terms: is a abnormal cellular process during vegetative growth
